Organism: Rattus norvegicus
Source: Alliance of Genome Resources disease annotations
Evidence codes: IEA electronic annotation

Associated genes (1):
- Prom1 (prominin 1): implicated via orthology, IEA based on PROM1 (Hsa)

Disease: Stargardt disease 4
A stargardt disease that is characterized by decreased central vision, atrophy of the macula and underlying retinal pigment epithelium, and frequent presence of prominent flecks in the posterior pole of the retina and has material basis in heterozygous mutation in the prominin-1 gene on chromosome 4p15.
Identifier: DOID:0061239
Synonyms: STGD4
Parent terms: is a Stargardt disease
